Organism: Homo sapiens
Source: Gene Ontology annotations
Aspect: biological process
Evidence codes: IMP mutant phenotype

Genes annotated directly (1):
- SLC38A2 (solute carrier family 38 member 2): involved in, IMP PMID:22215663

GO term: cellular response to arsenite(3-)
Any process that results in a change in state or activity of a cell (in terms of movement, secretion, enzyme production, gene expression, etc.) as a result of an arsenite(3-) stimulus.
Identifier: GO:1903841
Parent terms: is a cellular response to arsenic-containing substance; is a cellular response to oxygen-containing compound; is a response to arsenite(3-)
